AEBP1 (AE binding protein 1)
Homo sapiens, ChEA3 tissue library, muscle

Content: genes co-expressed with the factor in samples of this tissue

Co-expressed genes (300):
EEIG1, CTIF, MAN2B1, BGN, ADAMTS10, HGSNAT, GNA12, GLIS2, CLSTN1, EMILIN1, SSC5D, MBTPS1, CERCAM, LTBP3, PLBD2, GRN, TPP1, THBS3, PLXNB2, ARSA, SNX33, SLC38A10, ARHGEF10, LRP1, LRP10,
LTBP2, PIP5K1C, KCNK15, PDGFRB, ADGRA2, FMOD, MFAP4, ARAP1, ITM2B, TBC1D20, PLXNA3, ABHD4, IDUA, EFEMP2, PXDC1, FBLN5, DAP, COL8A2, HPS1, CPXM2, CHST14, EHD2, MARVELD1, SLC39A13, CLIP3,
HDAC7, SH3PXD2A, NAGLU, SSH3, RPS6KA2, MAN2B2, PSAP, MAPK7, PIGT, COL16A1, ARHGEF17, TIMP2, USP35, PPP1R12C, TGFB1I1, SLC6A9, WFS1, ATP8B2, CD81, EPS8L2, GPR137, PALM, SLC9A1, ZYX, NUMBL,
GPR107, TP53I11, MXRA5Y, POFUT2, LAMP1, PLXND1, SLIT3, CTSA, MEGF6, KIF3C, GPR137B, KCTD11, PIANP, KDSR, BACE1, BMP1, MICALL2, MUC1, CALHM2, EDIL3, SLC2A10, NLRP1, RNF24, FGFR1, PTMS,
CHPF, CCDC80, MPZL1, CNN2, PCDHGA4, CYBC1, TMEM248, GALNS, FBLIM1, RUSF1, SLC75A1, MMP2, TTC7A, SCAMP4, PCOLCE, CYB5R3, IP6K1, PLXNB1, ABR, NADK, TBC1D2B, MGAT4B, SLC39A7, ABL1, SYDE1,
PCGF2, ABCA2, THBS2, EPB41L1, COL6A2, NRSN2, ORMDL3, NFATC4, CACNB3, TFE3, NUCB1, METRNL, SPATA18, ARHGAP1, HEXA, SLC1A5, NDST1, MRC2, CIC, GBA1, NLGN2, CCDC102A, CD151, ZMIZ1, SCARF2,
SDF4, GRK5, MTHFD1L, TRAF7, CDIPT, CD99, TM9SF4, SPOCK1, CNOT12, MYO9B, F2R, TBC1D9B, ABC13-48559800H2.1, LPIN2, MXRA8, KRT8P26, CEMIP, PGRMC2, RTL5, RRBP1, SLC10A3, C11orf24, ATF6B, COL1A2, CBLN3,
SEC61A1, SLC35C1, TMEM184B, SGCE, TMEM127, CLCN7, SKI, CHPF2, CAVIN1, MYO1C, C1RL, RAB11FIP5, MYO1D, SORBS3, TRAM2, TMEM130, LARP6, PIK3R2, STX5, SEC63, ZFYVE21, RTN3, ITGB5, C6orf89, BET1L,
BCL9L, DENND6B, KCND1, RAB3IL1, GNAI2, CABLES1, FAM107B, CDC42EP1, SLC12A4, PKD2, SIRPA, PTK7, LRRC32, ADM2, NXPH4, BAX, NCDN, PHETA2, EXT1, TMEM214, C9orf50, EML3, ATG13, RECK, COL6A1,
FBLN2, SEPTIN8, P3H3, DKK3, PCDHGA12, C1R, CTSD, ABHD15, FZD2, APC2, AFAP1, IQCE, LDOC1, RRAS, EPAS1, RHBDF1, CREB3L1, WWC3, VAT1, KIRREL1, GALNT10, CDC42BPB, PTGIS, FBXO17, NPR2,
MTX1, SGSH, HM13, TSNAXIP1, CORO1B, ATP6AP2, CNTNAP1, SNX9, PPP1R18, PRELID3A, RHBDD2, SEC24D, MEGF8, UNC5B, RBCK1, TULP3, MXRA5, SAMD4B, APLP2, PODN, STK36, RETREG2, CYBRD1, CORO2B, TPD52L2,
MRTFA, FIBIN, TMEM43, ITGA11, WIZ, RDH10, JAZF1, C1S, KANK2, ZDHHC1, NCSTN, TUBG2, SLC35H1, TRIM46, ATRN, GPSM1, ZDHHC8, MFGE8, PCNX3, OSMR, OSBPL5, MDGA1, PHF13, STXBP1, ATN1
